ZNF358 (zinc finger protein 358)
Homo sapiens, ChEA3 tissue library, fibroblast

Content: genes co-expressed with the factor in samples of this tissue

Co-expressed genes (300):
SORBS3, ZNF865, GRINA, USF2, BTBD2, UBXN6, NUCB1, TNFSF12, MLLT1, CTDSP1, EVA1B, TLE5, SLC2A4RG, LZTS2, RAB3IL1, CIZ1, TMEM240, CIC, PLEKHM2, CD81, RAB11FIP3, MAP2K2, SRC, PCDHGC3, ADGRA2,
VEGFB, WDTC1, PIP5K1C, NFIX, MAN2B1, CLIP2, TBKBP1, CTDNEP1, RFNG, PPP1R9B, WIZ, ST6GALNAC6, ABCA2, AP2A1, MGAT4B, RIN3, CNOT12, SELENON, PPDPF, TSC22D4, RXRA, RNPEPL1, COL6A2, ABL1, MXRA8,
SCAF1, TNRC18, FKBP8, DNAJB2, MTSS2, CUEDC1, PPP1R12C, ZBTB47, TFE3, EMILIN1, TBC1D17, TBC1D9B, TRIM8, TRAF7, NLGN2, LOXL1, SYDE1, PKN1, CSNK1G2, PLXND1, GNB2, DAB2IP, TMEM250, IQSEC1, AP2A2,
RAPGEF1, DPP7, MAPKAPK2, MINK1, FAM20C, SDF4, MRC2, SKI, SLC38A10, PLXNB2, LRP3, CDC42EP1, EML3, SBNO2, OSBPL5, NOP53, FBRS, KANK2, TNS2, ERF, ABR, GLIS2, FBXW5, LTBP3, HDAC7,
VASN, ATN1, CERCAM, LRP10, TIMP2, ARAP1, PDGFRB, LMF2, STX5, COL6A1, BAHCC1, MAP7D1, LAMP1, MMP2, MARK4, RARA, FBLN2, GAA, CRAT, MIB2, SLC66A2, PACS1, TESK1, NUMBL, AEBP1,
HOMER3, ZBTB4, MGRN1, PLBD2, NSMF, LAMB2, ZDHHC8, NAGLU, AKT1S1, CTSZ, FKBP10, MEGF8, METRNL, TMEM259, PIK3R2, PNPLA6, INF2, PTMS, ARHGEF40, UBALD1, NCOR2, BCL9L, LRP1, RPL28, CTDSP2,
IRX2-DT, HDAC5, SCYL1, CLIP3, ZCCHC24, ZNF598, CTIF, LRFN4, NELFB, SSC5D, ABHD17A, ZER1, MAPK3, SIX5, DAPK3, TWIST2, KLF16, ZBTB7B, CD248, GNA11, CD99L2, CORO1B, PRKACA, TNFRSF1A, PTK7,
ZNF777, WDR81, COL16A1, CYB5R3, DIRAS1, CSF1, DMPK, CENPB, KDELR1, IGFBP4, SSBP4, CEP170B, MGAT1, NFATC4, TMEM129, ARHGEF25, PHF1, MAST2, TNK2, CDC42EP5, EPN1, EVI5L, PCDHGB7, ULK1, ZMIZ2,
PGAP6, EVC, ARHGAP23, PRX, TTYH3, SH3GLB2, PRR12, PLXNA1, EHD2, EPHX1, TGFB1, MYO1C, MARVELD1, PWWP2B, RING1, TMEM119, EHBP1L1, CLCN7, SNX33, DNM1, RP11-958N24.1, SMPD1, CHD3, GNAI2, ZFAND3,
CLSTN1, CD276, MYPOP, RAB11FIP5, DVL1, INTS1, MAN2B2, MTA1, ANGPTL2, CHPF, CDC42BPB, KCTD11, FOXO4, GIPC1, SCARF2, OPLAH, PGLS, B4GALT2, ARHGDIA, GPR137, FURIN, ZYX, MEF2D, H6PD, TPCN1,
RABL6, EFEMP2, ZBTB22, STAT6, MED16, MEIS3, FHIP2B, JDP2, SAMD4B, MLLT6, USP20, SLIT3, KIRREL1, PLCD3, GAS1, IDUA, NFKBIL1, STIM1, RXRB, NATD1, GRK2, REXO1, CARM1, CRTAP, FAM234A,
TMEM184B, FSCN1, CCDC106, PPP1R18, NDST1, RBCK1, ZDHHC1, ANAPC2, SH3PXD2B, COL1A1, TBC1D2B, MED25, BAG6, PLEKHO2, TRIP6, ZFTRAF1, CPTP, P3H3, MAP3K6, GPSM1, MYL9, GSK3A, C1R, VPS9D1, TBC1D10B
